Organism: Homo sapiens
Source: TransmiR v3, ChIP-seq

Level 1: binding at a predicted promoter (1):
hsa-mir-12136

Transcription factor: ZNF132 (zinc finger protein 132)
